neuron projection extension
Xenopus laevis, Gene Ontology annotations

Long distance growth of a single neuron projection involved in cellular development. A neuron projection is a prolongation or process extending from a nerve cell, e.g. an axon or dendrite.

Identifier: GO:1990138
Synonyms: neuron process extension; neuron protrusion extension; neuronal cell projection extension
Parent terms: is a developmental cell growth; is a developmental growth involved in morphogenesis; part of neuron projection morphogenesis
Child terms with annotated genes: axon extension (1); dendrite extension (1)
Aspect: biological process
Evidence codes: IEA electronic annotation; ISS sequence or structural similarity

Genes annotated directly (3):
- plxna3.L (plexin A3 L homeolog): acts upstream of or within, IEA
- impact.L (impact RWD domain protein L homeolog): acts upstream of or within, ISS
- flrt3.S (fibronectin leucine rich transmembrane protein 3 S homeolog): acts upstream of or within, ISS

Further genes annotated to more specific terms (2):
llph.S, rab5a.L
